T cell proliferation
Homo sapiens, Harmonizome dataset GO Biological Process Annotations 2025

The expansion of a T cell population by cell division. Follows T cell activation. (Gene Ontology, GO_0042098)

Link: http://amigo.geneontology.org/amigo/term/GO:0042098
Set type: biological process
Association: gene-biological process associations from curated gene annotations
Measurement: association by literature curation

Genes (16):
BTN3A1, CADM1, CRTAM, CTPS1, DOCK8, EBI3, LILRB1, LMBR1L, MSN, PIK3CG, PPP3CB, RASGRP1, SLC11A1, TNFRSF4, TNFSF14, TNFSF18
